GO term: 3-oxoacyl-[acyl-carrier-protein] reductase (NADPH) activity
Species: Pseudomonas aeruginosa PAO1
Database: Gene Ontology annotations
Description: Catalysis of the reaction: (3R)-3-hydroxyacyl-[acyl-carrier protein] + NADP+ = 3-oxoacyl-[acyl-carrier protein] + NADPH + H+.
Identifier: GO:0004316
Synonyms: 3-oxoacyl-[acyl-carrier protein] reductase activity; 3-oxoacyl-ACP reductase activity
Parent terms: is a oxidoreductase activity, acting on the CH-OH group of donors, NAD or NADP as acceptor
Aspect: molecular function
Evidence codes: IEA electronic annotation; ISS sequence or structural similarity

Genes annotated directly (2):
- fabG (3-oxoacyl-[acyl-carrier-protein] reductase FabG): enables, IEA; ISS
- rhlG (3-oxoacyl-ACP reductase): enables, IEA
